# PMC2776723__F6

Organism: Homo sapiens
Source: Harmonizome dataset PFOCR Pathway Figure Associations 2024
Set type: pathway
Association: protein-pathway associations extracted from figures in published literature
Measurement: association by literature curation

Integration of activated transcription factors with the upstream signaling network during CB1R-induced neurite outgrowth (Pathway Figure Optical Character Recognition, )

Genes (14):
CEBPA, CREB1, HIVEP1, MYB, NFYA, PAX6, POR, RUNX2, SRC, STAT1, STAT3, STAT4, THRA, VDR

Study: PMC2776723
Link: https://pfocr.wikipathways.org/figures/PMC2776723__F6.html
